Organism: Homo sapiens
Source: Orphanet rare diseases and associated genes

Associated genes (6):
- FGF20 (fibroblast growth factor 20): disease-causing germline mutation(s) (loss of function), PMID:22698282
- GFRA1 (GDNF family receptor alpha 1): disease-causing germline mutation(s), PMID:34737117
- GREB1L (GREB1 like retinoic acid receptor coactivator): disease-causing germline mutation(s) (loss of function), PMID:29100090 PMID:29100091
- ITGA8 (integrin subunit alpha 8): disease-causing germline mutation(s), PMID:24439109
- RET (ret proto-oncogene): disease-causing germline mutation(s) (loss of function), PMID:18252215
- WNT9B (Wnt family member 9B): disease-causing germline mutation(s) (loss of function), PMID:34145744

Disease: Renal agenesis, bilateral
A form of renal agenesis characterized by complete absence of kidney development, absent ureters and subsequent absence of fetal renal function resulting in Potter sequence with pulmonary hypoplasia related to oligohydramnios, which is fatal shortly after birth.
Identifier: ORPHA:1848
Parent terms: is a Renal agenesis
